# positive regulation of extrinsic apoptotic signaling pathway via death domain receptors

Organism: Canis lupus familiaris
Source: Gene Ontology annotations
Aspect: biological process
Evidence codes: IEA electronic annotation

Any process that activates or increases the frequency, rate or extent of extrinsic apoptotic signaling pathway via death domain receptors.

Genes annotated directly (3):
- PMAIP1 (phorbol-12-myristate-13-acetate-induced protein 1): involved in, IEA
- THBS1 (thrombospondin 1): involved in, IEA
- SFRP1 (secreted frizzled related protein 1): involved in, IEA

Further genes annotated to more specific terms (1):
ATF3

Identifier: GO:1902043
Synonyms: up regulation of extrinsic apoptotic signaling pathway via death domain receptors; up-regulation of extrinsic apoptotic signaling pathway via death domain receptors; upregulation of extrinsic apoptotic signaling pathway via death domain receptors
Parent terms: is a regulation of extrinsic apoptotic signaling pathway via death domain receptors; is a positive regulation of extrinsic apoptotic signaling pathway
Regulates: positively regulates extrinsic apoptotic signaling pathway via death domain receptors
Child terms with annotated genes: positive regulation of TRAIL-activated apoptotic signaling pathway (1)
